GO term: skin epidermis development
Species: Sus scrofa
Database: Gene Ontology annotations
Description: The process whose specific outcome is the progression of the skin epidermis over time, from its formation to the mature structure.
Identifier: GO:0098773
Parent terms: is a epidermis development; is a epithelium development; part of skin development
Child terms with annotated genes: hair follicle development (18); limb epidermis development (1); establishment of skin barrier (18)
Aspect: biological process
Evidence codes: IEA electronic annotation; ISS sequence or structural similarity

Genes annotated directly (4):
- NFKBIZ (NFKB inhibitor zeta): involved in, IEA
- SLC39A7 (solute carrier family 39 member 7): involved in, IEA; ISS
- DLL1 (delta like canonical Notch ligand 1): involved in, IEA
- GATA6 (GATA binding protein 6): involved in, IEA

Further genes annotated to more specific terms (34):
KDSR TMEM79 SOX9 FZD3 KRT25 ZDHHC18 LOC110260322 APCDD1 IL18 TP63 KRT28 INHBA A0A5G2QYQ8 FA2H ALOX12B UGCG KRT17 LSR CYSRT1 ALOXE3 HDAC3 KDF1 KRT27 DSC1 KRT71
CDH3 WNT10A ALX4 RHBDF2 DLX3 TGFB2 DSG1 ALOX12 CLDN1
